# NSC-348401

Organism: Homo sapiens
Source: DGIdb

Targets (23):
- KDM4A (lysine demethylase 4A): DTC
- POLH (DNA polymerase eta): DTC
- GNAS (GNAS complex locus): DTC
- POLI (DNA polymerase iota): DTC
- CYP2C9 (cytochrome P450 family 2 subfamily C member 9): DTC
- FEN1 (flap structure-specific endonuclease 1): DTC
- VDR (vitamin D receptor): DTC
- CASP6 (caspase 6): DTC
- CYP2C19 (cytochrome P450 family 2 subfamily C member 19): DTC
- HSD17B10 (hydroxysteroid 17-beta dehydrogenase 10): DTC
- PAX8 (paired box 8): DTC
- POLK (DNA polymerase kappa): DTC
- IDH1 (isocitrate dehydrogenase (NADP(+)) 1): DTC
- RACGAP1 (Rac GTPase activating protein 1): DTC
- PLK1 (polo like kinase 1): DTC
- HPGD (15-hydroxyprostaglandin dehydrogenase): DTC
- CBX1 (chromobox 1): DTC
- WRN (WRN RecQ like helicase): DTC
- BLM (BLM RecQ like helicase): DTC
- ALDH1A1 (aldehyde dehydrogenase 1 family member A1): DTC
- HIF1A (hypoxia inducible factor 1 subunit alpha): DTC
- HBB (hemoglobin subunit beta): DTC
- ATXN2 (ataxin 2): DTC
